Organism: Mus musculus
Source: SMPDB, Enrichment Map gene sets
Note: members projected from human orthologs

Genes (6):
- Cacna2d2 (calcium channel, voltage-dependent, alpha 2/delta subunit 2)
- Abcc8 (ATP-binding cassette, sub-family C member 8)
- Ins2 (insulin II)
- Cacnb1 (calcium channel, voltage-dependent, beta 1 subunit)
- Slc2a2 (solute carrier family 2 (facilitated glucose transporter), member 2)
- Cacna1a (calcium channel, voltage-dependent, P/Q type, alpha 1A subunit)

Pathway: Gliclazide Action Pathway
Identifier: SMP0000461
